Transcription factor: ZFP1 (ZFP1 zinc finger protein)
Species: Homo sapiens
Database: ChEA3 tissue library, colon
Content: genes co-expressed with the factor in samples of this tissue

Co-expressed genes (300):
ALKBH8, COPS2, TFAM, MSH2, DDX21, CBFB, C4orf46, ZNF146, IPO7, SMG8, TXNRD3, IPO5, ZNF670, AK3P3, RSL1D1, NAP1L1, DNA2, WDHD1, RFC1, DEPDC1B, DLGAP5, NUP133, DHX40, ATP5MF-PTCD1, PHKA1,
CAMSAP1, USP1, KDM1A, ZNF510, NUP160, MAK16, ABCE1, POLR1F, TRIM37, SLC39A6, EIF3E, RBBP8, POLR1B, KIF11, RRP1B, RCBTB1, RPS7, METAP2, RPL6, RRN3, PCGF6, MATR3, CCT6A, ZNF184, DDX50,
ZNF286A, ATP6V1E2, FANCM, CKAP2, CCNB1IP1, EIF4B, PFKM, TRMT61B, CCDC138, DCTN4, TNPO1, NOC3L, RMP64, RIOK2, NEDD1, WDCP, TMEM38B, TNPO3, NUDT21, ERCC6L, KLHL23, CEBPZ, SMARCA5, TOMM20, CKAP5,
RRM1, STOX1, EXOC5, TMX2P1, RPL4, NEMP1, DBIL5P, PPAT, SUPT16H, RACGAP1, CDC7, DCLRE1A, SMIM13, ARPP19, PAX9, NUP205, EPOP, SCML2, GTF3C3, VRK1, PLEKHA8, RPL22L1, PALS2, CDK1, FBXO45,
ZNF367, CCT4, BAZ1B, SUZ12, CBX8, DNM1L, SMARCAD1, TMEM64, LRPPRC, TOPBP1, PPP1R8, ALKBH2, NCAPG2, GEMIN5, TTC27, YEATS4, PGBD1, PTPN11, SMC3, DNAJA2, ST13, RNMT, EIF2S1, XPOT, THAP12,
ZNF204P, SLBP, TCFL5, HSF2, GLO1, DHX9, EML5, JADE3, CDCA4, MSANTD4, CUL1, DBF4, CENPF, LRRC58, XPO1, PTPRU, POLR2M, NCAPD3, PRPF4, CLNS1A, RP11-155G14.5, NAE1, CDCA7L, UBFD1, CCNJ,
CCSAP, ABCF2, WDR43, RP11-723O4.6, AHCTF1, LSM11, POLR2B, MATCAP2, SOCS7, RP11-496I2.5, ABCB7, HS2ST1, ANLN, PBK, RPL32P29, PGM2, NUSAP1, RIOK1, RABEP1, DUSP9, PFN2, SKP2, ZMYM1, XPO5, OBI1,
CENPA, XRN2, CHEK1, CDCA2, BUB1B, KIAA1143, GLMN, RSL24D1, RBAK, CSE1L, PTDSS1, CDC25A, IMPDH2, NKAPD1, USP39, VPS37D, UBE3C, TRIT1, PALB2, RBM27, RP11-598P20.3, HEXIM2, RYK, THNSL1, DENR,
NUCKS1, ZNF833P, GALNT11, PRC1, FAM169A, LDHB, MCM2, BMI1, TCAF1, PLK4, VMA21, BRD7, BOD1, MASTL, TTK, WDR36, EXO1, CCT2, ARL13B, SET, HACD3, ANKRD27, YAP1, HSF2BP, CCNB3,
HOXC13, DNAJC6, RPL5, POT1, EEF2, CBX2, UTP18, TGS1, ATMIN, MAP6D1, NEIL3, TEX10, DESI2, ETF1, KIF7, SMARCC1, RPRD1A, PDS5A, ASNSD1, SUPV3L1, TRIM23, BUB1, AIF1L, MNAT1, EIF1AX,
LANCL1, CFAP97, GATC, PMS2, TYW3, WDR3, RRAGB, SNRNP48, ZNF770, RPS3A, WDR75, MPHOSPH10, ARHGAP11A, DYNC1LI1, MAD2L1, AC004381.6, TSN, TXLNG, NCAPG, PDCD7, CDC25C, DNAJC9, MBLAC2, NUP98, LMBR1,
FZD6, NKIRAS1, SSX2IP, ULBP3, ZNF77, CENPE, NAA15, ZKSCAN2, ZSCAN21, PPP4R2, RPS24, XRCC5, GMPS, MCM6, NSMCE3, FANCB, FYTTD1, RPS27A, NUP50, TMPO, SAE1, ILF2, FBXO28, ZNF416, PUS7
